Gastrointestinal cancer
Homo sapiens, miEAA, MNDR precursor

microRNAs (2):
hsa-mir-122 hsa-mir-148a
